Organism: Drosophila melanogaster
Source: Alliance of Genome Resources disease annotations
Evidence codes: IEA electronic annotation

Associated genes (1):
- wg (wingless): implicated via orthology, IEA based on WNT1 (Hsa)

Disease: osteogenesis imperfecta type 15
An osteogenesis imperfecta that has material basis in mutation in the WNT1 gene on chromosome 12q13.
Identifier: DOID:0110347
Synonyms: OI15; OI, type XV; osteogenesis imperfecta type XV
Parent terms: is a autosomal recessive disease; is a osteogenesis imperfecta
